RBM22 (RNA binding motif protein 22) (part 2 of 6)
Homo sapiens, GTRD 20.06

Method: at least one ChIP-seq meta-cluster of the factor in the promoter, -1000 to +100 bp from the transcription start site

Bound genes, continued:
CASC3, CASD1, CASKIN2, CASP2, CASP3, CASP6, CASP8, CASP9, CAST, CASTOR1, CASTOR3P, CASZ1, CAT, CATIP, CATIP-AS1, CATSPER2, CATSPER2P1, CATSPERD, CATSPERG, CATSPERQ, CATSPERT, CAV1, CAV2, CAV2-DT, CBARP,
CBFA2T2, CBFA2T3, CBFB, CBL, CBLL1, CBLL1-AS1, CBLN3, CBR3-AS1, CBR4, CBX1, CBX2, CBX3, CBX3P2, CBX4, CBX5, CBX6, CBX7, CBX8, CBY1, CC2D1A, CC2D1B, CC2D2B, CCAR1, CCAR2, CCDC102A,
CCDC102B, CCDC106, CCDC107, CCDC112, CCDC117, CCDC12, CCDC121, CCDC124, CCDC126, CCDC127, CCDC13, CCDC134, CCDC136, CCDC137, CCDC138, CCDC142, CCDC144CP, CCDC144NL, CCDC146, CCDC148, CCDC15, CCDC150, CCDC154, CCDC157, CCDC159,
CCDC169, CCDC169-SOHLH2, CCDC17, CCDC170, CCDC175, CCDC18, CCDC180, CCDC181, CCDC183, CCDC183-AS1, CCDC184, CCDC191, CCDC194, CCDC22, CCDC24, CCDC25, CCDC28A, CCDC28A-AS1, CCDC28B, CCDC30, CCDC34, CCDC38, CCDC39-AS1, CCDC40, CCDC43,
CCDC47, CCDC50, CCDC51, CCDC57, CCDC59, CCDC6, CCDC60, CCDC62, CCDC63, CCDC66, CCDC7, CCDC74A, CCDC74BP1, CCDC77, CCDC78, CCDC8, CCDC80, CCDC82, CCDC83, CCDC85B, CCDC85C, CCDC86, CCDC87, CCDC88A, CCDC88B,
CCDC88C, CCDC88C-DT, CCDC9, CCDC90B, CCDC91, CCDC92, CCDC92B, CCDC93, CCDC97, CCER2, CCHCR1, CCKBR, CCL20, CCN1, CCN3, CCNA2, CCNB1, CCNB2, CCNC, CCND1, CCND2, CCND2-AS1, CCND3, CCNDBP1, CCNE1,
CCNE2, CCNF, CCNG1, CCNG2, CCNI, CCNI2, CCNJ, CCNJL, CCNL1, CCNL2, CCNO, CCNO-DT, CCNP, CCNT1, CCNT2, CCNY, CCNYL1, CCNYL6, CCP110, CCPG1, CCR10, CCS, CCSAP, CCT2, CCT3,
CCT4, CCT5, CCT6A, CCT6B, CCT6P3, CCT7, CCT8, CCZ1B, CCZ1P1, CD101-AS1, CD151, CD164, CD24, CD27-AS1, CD276, CD2AP, CD2BP2, CD300LG, CD320, CD37, CD40, CD46, CD47, CD55, CD58,
CD63, CD63-AS1, CD68, CD7, CD70, CD72, CD74, CD81, CD82, CD99, CDADC1, CDAN1, CDC123, CDC14A, CDC14B, CDC16, CDC20, CDC20-DT, CDC23, CDC25A, CDC25B, CDC25C, CDC26, CDC27, CDC34,
CDC37, CDC37L1, CDC37L1-DT, CDC40, CDC42, CDC42BPA, CDC42BPB, CDC42BPG, CDC42EP2, CDC42EP3, CDC42EP4, CDC42SE1, CDC42SE2, CDC45, CDC50A, CDC6, CDC7, CDC73, CDCA2, CDCA3, CDCA4, CDCA5, CDCA7, CDCA7L, CDCA8,
CDH13-AS2, CDH24, CDHR2, CDHR3, CDHR5, CDIN1, CDIP1, CDIPT, CDIPTOSP, CDK1, CDK10, CDK11A, CDK11B, CDK12, CDK13, CDK14, CDK16, CDK17, CDK18, CDK19, CDK2, CDK20, CDK2AP1, CDK2AP2, CDK3,
CDK4, CDK5, CDK5R1, CDK5RAP1, CDK5RAP2, CDK5RAP3, CDK6, CDK6-AS1, CDK7, CDK8, CDK9, CDKAL1, CDKL1, CDKL2, CDKL3, CDKL5, CDKN1A, CDKN1B, CDKN1C, CDKN2C, CDKN2D, CDKN3, CDNF, CDPF1, CDR2,
CDR2-DT, CDS1, CDS2, CDT1, CDV3, CDYL, CDYL-AS1, CDYL2, CEACAM1, CEACAM7, CEBPA, CEBPA-DT, CEBPB, CEBPB-AS1, CEBPG, CEBPZ, CELF1, CELF2, CELF3, CELF5, CELF6, CELSR2, CELSR3, CEMIP, CEMIP2,
CEMP1, CENATAC, CEND1, CENPA, CENPB, CENPBD1P, CENPC, CENPE, CENPF, CENPH, CENPK, CENPL, CENPN, CENPO, CENPP, CENPQ, CENPS, CENPS-CORT, CENPT, CENPU, CENPV, CENPW, CENPX, CEP104, CEP112,
CEP120, CEP126, CEP128, CEP131, CEP135, CEP152, CEP162, CEP164, CEP170, CEP170B, CEP192, CEP20, CEP250, CEP290, CEP295, CEP350, CEP41, CEP43, CEP44, CEP57, CEP57L1, CEP63, CEP68, CEP70, CEP72,
CEP76, CEP78, CEP83, CEP83-DT, CEP85, CEP89, CEP95, CEPT1, CERCAM, CERK, CERKL, CERS2, CERS4, CERS5, CERS6, CERT1, CES1, CES2, CES3, CETN1, CETN2, CETN3, CETN3-AS1, CFAP119, CFAP144,
CFAP161, CFAP184, CFAP20, CFAP206, CFAP20DC, CFAP210, CFAP221, CFAP251, CFAP263, CFAP276, CFAP298, CFAP298-TCP10L, CFAP36, CFAP410, CFAP418, CFAP43, CFAP45, CFAP52, CFAP53, CFAP54, CFAP57, CFAP58, CFAP58-DT, CFAP61, CFAP65,
CFAP69, CFAP70, CFAP73, CFAP74, CFAP77, CFAP90, CFAP92, CFAP96, CFAP97, CFAP99, CFB, CFDP1, CFL1, CFL2, CFLAR, CFLAR-AS1, CGB1, CGB7, CGGBP1, CGN, CGRRF1, CHAC1, CHAC2, CHADL, CHAF1A,
CHAF1B, CHAMP1, CHCHD1, CHCHD10, CHCHD2, CHCHD3, CHCHD4, CHCHD5, CHCHD6, CHCHD7, CHCT1, CHD1, CHD1L, CHD2, CHD3, CHD4, CHD6, CHD7, CHD8, CHD9, CHD9NB, CHDH, CHEK1, CHEK2, CHERP,
CHFR, CHIC2, CHID1, CHKA, CHKB, CHKB-CPT1B, CHKB-DT, CHLSN, CHML, CHMP1A, CHMP1B, CHMP1B2P, CHMP2A, CHMP3, CHMP3-AS1, CHMP4A, CHMP4B, CHMP4C, CHMP6, CHMP7, CHN1, CHN2, CHORDC1, CHP1, CHPF,
CHPF2, CHPT1, CHRAC1, CHRD, CHRNB1, CHRNB2, CHRNE, CHROMR, CHST10, CHST11, CHST12, CHST13, CHST14, CHSY1, CHTF18, CHTF8, CHTOP, CHURC1, CHURC1-FNTB, CIAO1, CIAO2B, CIAO3, CIAPIN1, CIB1, CIB2,
CIC, CIDEB, CIDECP1, CIITA, CILK1, CILP2, CIMAP1A, CIMAP1C, CIMAP1D, CIMAP3, CIMIP1, CIMIP2C, CIMIP5, CIMIP6, CINP, CIP2A, CIRBP, CIRBP-AS1, CIRSR, CISD1, CISD2, CISD3, CISTR, CIT, CITED2,
CITED4, CIZ1, CKAP2, CKAP2-DT, CKAP2L, CKAP5, CKB, CKLF, CKLF-CMTM1, CKMT2, CKMT2-AS1, CKS1B, CKS2, CLASP1, CLASP2, CLASRP, CLBA1, CLCC1, CLCF1, CLCN2, CLCN3, CLCN6, CLCN7, CLDN15, CLDN20,
CLDN5, CLDN6, CLDN7, CLDND1, CLDND2, CLEC16A, CLEC3B, CLEC4OP, CLGN, CLHC1, CLIC1, CLIC3, CLIC4, CLINT1, CLIP1, CLIP2, CLK1, CLK2, CLK3, CLK4, CLN5, CLN6, CLN8, CLN8-AS1, CLNS1A,
CLOCK, CLP1, CLPB, CLPP, CLPTM1, CLPTM1L, CLPX, CLSPN, CLSTN1, CLSTN3, CLTA, CLTB, CLTC, CLTCL1, CLU, CLUH, CLUHP3, CLUL1, CMBL, CMC1, CMC2, CMC4, CMIP, CMPK1, CMPK1P2,
CMPK2, CMTM1, CMTM3, CMTM4, CMTM7, CMTR1, CMTR2, CMYA5, CNBD2, CNDP2, CNGA4, CNGB1, CNIH1, CNIH2, CNIH3, CNIH4, CNKSR3, CNN2, CNN3, CNNM2, CNNM3, CNNM4, CNOT1, CNOT10, CNOT10-AS1,
CNOT11, CNOT12, CNOT2, CNOT3, CNOT4, CNOT6, CNOT6L, CNOT7, CNOT8, CNOT9, CNP, CNPPD1, CNPY2, CNPY4, CNST, CNTD1, CNTF, CNTNAP2, CNTRL, COA1, COA3, COA4, COA5, COA6, COA6-AS1,
COA7, COASY, COBLL1, COCH, COCH-AS1, COG1, COG2, COG3, COG4, COG5, COG7, COG8, COIL, COL11A2, COL12A1, COL17A1, COL18A1, COL1A1, COL27A1, COL2A1, COL6A4P1, COL9A2, COL9A3, COLEC11, COLGALT1,
COLGALT2, COMMD1, COMMD10, COMMD2, COMMD3, COMMD3-BMI1, COMMD4, COMMD5, COMMD6, COMMD8, COMMD9, COMT, COMTD1, COP1, COPA, COPB1, COPB2, COPB2-DT, COPE, COPG1, COPG2, COPRS, COPS2, COPS3, COPS4,
COPS5, COPS6, COPS7A, COPS7B, COPS8, COPS8-DT, COPS9, COPZ1, COQ10A, COQ10B, COQ3, COQ4, COQ5, COQ6, COQ7, COQ7-DT, COQ8A, COQ8B, COQ9, CORIN, CORO1A, CORO1B, CORO1C, CORO2A, CORO7,
CORO7-PAM16, COSMOC, COTL1, COX10, COX10-DT, COX11, COX14, COX15, COX16, COX17, COX18, COX19, COX20, COX4I1, COX5A, COX5B, COX6B1, COX6B2, COX6C, COX7A1, COX7A2, COX7A2L, COX7C, COX8A, COXFA4,
COXFA4L2, COXFA4L3, CP, CPAMD8, CPAP, CPB2-AS1, CPD, CPE, CPEB2, CPEB2-DT, CPEB3, CPEB4, CPED1, CPLANE2, CPLX2, CPN2, CPNE1, CPNE3, CPNE5, CPNE7, CPNE9, CPOX, CPPED1, CPSF1, CPSF2,
CPSF3, CPSF4, CPSF4L, CPSF6, CPSF7, CPT1B, CPT1C, CPT2, CPTP, CRACD, CRACR2B, CRADD, CRAMP1, CRAT, CRB3, CRBN, CRCP, CREB1, CREB3, CREB3L1, CREB3L2, CREB3L4, CREB5, CREBBP, CREBL2,
CREBRF, CREBZF, CREG1, CRELD1, CREM, CRHR1, CRIM1, CRIM1-DT, CRIP1, CRIPT, CRK, CRKL, CRLF1, CRLF3, CRLS1, CRNKL1, CROCC, CROCC2, CROCCP2, CROCCP3, CRPPA, CRTAP, CRTC1, CRTC2, CRTC3,
CRTC3-AS1, CRY1, CRY2, CRYBA2, CRYBB2P1, CRYBG2, CRYM, CRYZ, CRYZL1, CS, CSAD, CSAG1, CSDE1, CSE1L, CSE1L-DT, CSF1, CSGALNACT2, CSGALNACT2-DT, CSK, CSKMT, CSNK1A1, CSNK1D, CSNK1E, CSNK1G1, CSNK1G2,
CSNK1G2-AS1, CSNK1G3, CSNK2A1, CSNK2B, CSPG5, CSPP1, CSRNP1, CSRNP2, CSRP1, CSRP1-AS1, CSRP2, CST3, CSTB, CSTBP1, CSTF1, CSTF3, CSTF3-DT, CSTPP1, CT62, CT83, CTAGE3P, CTBP1, CTBP1-AS, CTBP1-DT, CTBP2,
CTBS, CTC1, CTCF, CTCFL, CTDNEP1, CTDSP1, CTDSP2, CTDSPL, CTDSPL2, CTF1, CTH, CTHRC1, CTIF, CTNNA1, CTNNA1-AS1, CTNNAL1, CTNNB1, CTNNBL1, CTNND1, CTNS, CTPS1, CTPS2, CTR9, CTRL, CTSA,
CTSB, CTSBP1, CTSC, CTSD, CTSH, CTSK, CTSV, CTSW, CTSZ, CTTN, CTTNBP2, CTU1, CTU2, CTXN1, CUEDC1, CUEDC2, CUL1, CUL2, CUL3, CUL4A, CUL4B, CUL5, CUL7, CUL9, CUTA,
CUTC, CUX1, CWC22, CWC25, CWC27, CWF19L1, CXADR, CXCL1, CXCL12, CXCL2, CXCL3, CXorf38, CXorf58, CXXC1, CXXC4, CXXC5, CXXC5-AS1, CYB561, CYB561A3, CYB561D1, CYB561D2, CYB5A, CYB5B, CYB5D1, CYB5D2,
CYB5R1, CYB5R3, CYB5R4, CYB5R5, CYBA, CYBC1, CYBRD1, CYC1, CYCS, CYFIP1, CYFIP2, CYGB, CYKILR, CYLD, CYP1A1, CYP20A1, CYP21A1P, CYP21A2, CYP26A1, CYP26C1, CYP27A1, CYP27B1, CYP2D6, CYP2D8P, CYP2E1,
CYP2R1, CYP2S1, CYP2T1P, CYP2W1, CYP39A1, CYP3A43, CYP46A1, CYP4F3, CYP51A1, CYP51A1-AS1, CYREN, CYRIB, CYSTM1, CYTH1, CYTH2, CYTH3, CYTL1, CZIB, CZIB-DT, D2HGDH, DAAM1, DAB2, DACT3-AS1, DAD1, DAG1,
DAGLA, DAGLB, DALRD3, DANCR, DAO, DAP, DAP-DT, DAP3, DAPK1, DAPK2, DAPK3, DARS1, DARS1-AS1, DARS2, DAXX, DAZAP1, DAZAP2, DBF4B, DBI, DBIL5P, DBN1, DBNDD1, DBNDD2, DBNL, DBR1,
DBT, DCAF1, DCAF11, DCAF12, DCAF13, DCAF15, DCAF16, DCAF17, DCAF4, DCAF5, DCAF6, DCAF7, DCAF8, DCAKD, DCBLD1, DCBLD2, DCDC1, DCDC2, DCK, DCLRE1A, DCLRE1B, DCLRE1C, DCP1A, DCP1B, DCP2,
DCPH1, DCTD, DCTN1, DCTN2, DCTN4, DCTN5, DCTPP1, DCUN1D1, DCUN1D2, DCUN1D3, DCUN1D4, DCUN1D5, DCXR, DCXR-DT, DDA1, DDAH2, DDB1, DDB2, DDC, DDHD2, DDI2, DDIAS, DDIT3, DDIT4, DDIT4-AS1,
DDN, DDOST, DDR1, DDRGK1, DDX1, DDX11, DDX11-AS1, DDX11L10, DDX11L17, DDX11L2, DDX11L5, DDX17, DDX18, DDX19A, DDX19A-DT, DDX19B, DDX21, DDX23, DDX24, DDX27, DDX31, DDX39A, DDX39B, DDX39B-AS1, DDX3X,
DDX3Y, DDX41, DDX42, DDX43, DDX46, DDX49, DDX5, DDX50, DDX51, DDX54, DDX55, DDX56, DDX59, DDX59-AS1, DDX6, DDX60L, DEAF1, DECR1, DECR2, DEDD, DEDD2, DEF6, DEF8, DEGS1, DEK,
DELE1, DEMA1, DENND1B, DENND2A, DENND2B, DENND2D, DENND3, DENND4B, DENND4C, DENND5A, DENND5B, DENND5B-AS1, DENND6A, DENND6A-DT, DENND6B, DENR, DEPDC1, DEPDC1-AS1, DEPDC1B, DEPDC4, DEPDC5, DEPDC7, DEPP1, DEPTOR, DERA,
DERL1, DERL2, DERL3, DESI1, DESI2, DEUP1, DFFA, DFFBP1, DGAT1, DGAT2, DGAT2-DT, DGCR2, DGCR5, DGCR8, DGKA, DGKD, DGKH, DGKI, DGKQ, DGKZ, DGLUCY, DGUOK, DGUOK-AS1, DHCR24, DHCR7,
DHCR7-DT, DHDDS, DHFR, DHFR2, DHH, DHH-AS1, DHODH, DHPS, DHRS1, DHRS11, DHRS12, DHRS13, DHRS2, DHRS3, DHRS4, DHRS4-AS1, DHRS4L2, DHRS7, DHX15, DHX16, DHX29, DHX30, DHX32, DHX33, DHX34,
DHX35, DHX37, DHX38, DHX40, DHX57, DHX58, DHX8, DHX9, DIABLO, DIAPH1, DIAPH3, DICER1, DICER1-AS1, DIDO1, DIMT1, DIO1, DIP2A, DIP2B, DIP2C, DIPK1A, DIPK1B, DIPK2A, DIS3L, DIS3L-AS1, DIS3L2,
DISP3, DIXDC1, DKC1, DKK1, DLAT, DLC1, DLD, DLEC1, DLEU2, DLG1, DLG4, DLG5, DLGAP1-AS6, DLGAP4, DLGAP4-AS1, DLK2, DLL1, DLL3, DLL4, DLST, DLX1, DLX2, DLX2-DT, DLX6, DMAC2,
DMAC2L, DMAP1, DMD, DMGDH, DMKN, DMPK, DMTF1, DMTF1-AS1, DMTN, DMWD, DMXL1, DMXL2, DNA2, DNAAF1, DNAAF10, DNAAF11, DNAAF19, DNAAF2, DNAAF3, DNAAF4, DNAAF4-CCPG1, DNAAF5, DNAAF6, DNAAF8, DNAAF9,
DNAH1, DNAH10, DNAH12, DNAH14, DNAH17, DNAH2, DNAH6, DNAH7, DNAH9, DNAI4, DNAI7, DNAJA1, DNAJA2, DNAJA2-DT, DNAJA3, DNAJB1, DNAJB11, DNAJB12, DNAJB13, DNAJB14, DNAJB2, DNAJB4, DNAJB5, DNAJB5-DT, DNAJB6,
DNAJB6P4, DNAJB9, DNAJC1, DNAJC10, DNAJC11, DNAJC13, DNAJC14, DNAJC16, DNAJC17, DNAJC18, DNAJC19, DNAJC2, DNAJC21, DNAJC24, DNAJC25, DNAJC25-GNG10, DNAJC27, DNAJC27-AS1, DNAJC3, DNAJC3-DT, DNAJC30, DNAJC4, DNAJC5, DNAJC6, DNAJC7,
DNAJC8, DNAJC9, DNAJC9-AS1, DNAL1, DNAL4, DNALI1, DNASE1, DNASE1L2, DND1, DNLZ, DNM1, DNM1L, DNM2, DNMBP, DNMT1, DNMT3A, DNMT3B, DNPEP, DNPEP-AS1, DNPH1, DNTTIP1, DNTTIP2, DOC2A, DOCK11, DOCK2,
DOCK4, DOCK6, DOCK7, DOCK7-DT, DOCK8, DOCK9, DOHH, DOK1, DOK3, DOK4, DOK6, DOLK, DOLPP1, DONSON, DOP1B, DORIP1, DOT1L, DPAGT1, DPCD, DPEP1, DPF1, DPH1, DPH2, DPH3, DPH5,
DPH5-DT, DPH6, DPH6-DT, DPH7, DPM1, DPM2, DPM3, DPP3, DPP4, DPP7, DPP8, DPP9, DPP9-AS1, DPPA3P10, DPY19L1, DPY19L2P3, DPY19L3, DPY19L3-DT, DPY19L4, DPY30, DPYD, DPYSL2, DQX1, DR1, DRAM2,
DRAP1, DRAXIN, DRC1, DRC10, DRC2, DRC3, DRC4, DRC5, DRC7, DRC8, DRC9, DRD1, DRD4, DRG1, DRG2, DROSHA, DSC2, DSCAML1, DSCC1, DSE, DSG2, DSN1, DSP, DSP-AS1, DST,
DSTN, DSTYK, DTD1, DTD2, DTL, DTNB, DTWD1, DTWD2, DTX2, DTX3L, DTYMK, DUS1L, DUS2, DUS3L, DUS4L, DUSP10, DUSP11, DUSP12, DUSP16, DUSP18, DUSP19, DUSP22, DUSP23, DUSP28, DUSP3,
DUSP5, DUSP6, DUSP9, DUT, DUT-AS1, DVL1, DVL2, DVL3, DXO, DYNC1H1, DYNC1I1, DYNC1I2, DYNC1LI1, DYNC1LI2, DYNC1LI2-DT, DYNC2H1, DYNC2I1, DYNC2I2, DYNC2LI1, DYNLL1, DYNLL2-DT, DYNLRB1, DYNLRB2, DYNLT2, DYNLT2B,
DYNLT4, DYRK1A, DYRK1B, DYRK2, DYRK3, DYRK3-AS1, DYRK4, DYSF, DZANK1, DZIP1, DZIP3, E2F2, E2F3, E2F4, E2F5, E2F6, E2F8, E4F1, EAF1, EAPP, EARS2, EBAG9, EBLN2, EBLN3P, EBNA1BP2,
EBPL, ECD, ECE1, ECE2, ECH1, ECHDC1, ECHDC2, ECHDC3, ECI1, ECI1-AS1, ECI2, ECI2-DT, ECM1, ECPAS, ECSIT, ECT2, EDARADD, EDC3, EDC4, EDEM1, EDEM2, EDEM3, EDF1, EDRF1, EDRF1-DT,
EEA1, EED, EEF1A1, EEF1A1P23, EEF1A1P3, EEF1A1P45, EEF1A2, EEF1AKMT3, EEF1B2, EEF1B2P7, EEF1D, EEF1DP7, EEF1E1, EEF1G, EEF2, EEF2K, EEFSEC, EEIG1, EEIG2, EEPD1, EFCAB10, EFCAB10-AS1, EFCAB11, EFCAB12, EFCAB14,
EFCAB6, EFCAB6-DT, EFCAB7, EFCAB8, EFEMP2, EFHB, EFHC1, EFHC2, EFHD1, EFL1, EFNA1, EFNA3, EFNA4, EFNA4-EFNA3, EFR3A, EFTUD2, EGFL7, EGFL8, EGLN2, EGLN3, EGR1, EGR2, EGR4, EHBP1, EHBP1-AS1,
EHBP1L1, EHD1, EHD2, EHD3, EHD4, EHHADH, EHMT1, EHMT2, EI24, EID3, EIF1, EIF1AD, EIF1B, EIF2A, EIF2AK1, EIF2AK2, EIF2AK3, EIF2AK3-DT, EIF2AK4, EIF2B1, EIF2B2, EIF2B3, EIF2B4, EIF2B5, EIF2D,
EIF2S1, EIF2S3, EIF3B, EIF3D, EIF3E, EIF3EP4, EIF3F, EIF3G, EIF3H, EIF3I, EIF3J, EIF3J-DT, EIF3K, EIF3L, EIF3M, EIF4A1, EIF4A2, EIF4A3, EIF4B, EIF4BP5, EIF4E, EIF4E2, EIF4EBP1, EIF4EBP2, EIF4EBP3,
EIF4ENIF1, EIF4G1, EIF4G2, EIF4G3, EIF4H, EIF5, EIF5A, EIF5A2, EIF5B, EIF6, EIPR1, ELAC1, ELAC2, ELAPOR1, ELAPOR2, ELAVL1, ELAVL3, ELF1, ELF2, ELF4, ELFN1-AS1, ELK1, ELK3, ELK4, ELL,
ELL2, ELL3, ELMO3, ELMOD2, ELMOD3, ELN, ELN-AS1, ELOA, ELOA-AS1, ELOB, ELOC, ELOF1, ELOVL1, ELOVL2, ELOVL2-AS1, ELOVL6, ELP1, ELP2, ELP3, ELP4, ELP5, ELP6, EMBP1, EMC1, EMC1-AS1,
EMC3, EMC4, EMC6, EMC7, EMC8, EMD, EME1, EME2, EMG1, EMG1-1, EMID1, EMILIN1, EMILIN2, EML2, EML3, EML4, EML6, EMP2, EMSY, EMSY-DT, EN2, EN2-DT, ENC1, ENDOD1, ENDOG,
ENDOV, ENG, ENGASE, ENKD1, ENKUR, ENO1, ENO1-AS1, ENO2, ENO3, ENOPH1, ENOSF1, ENPP3, ENSA, ENSG00000004866, ENSG00000064489, ENSG00000100101, ENSG00000105793, ENSG00000105889, ENSG00000111671, ENSG00000111780, ENSG00000111850, ENSG00000115239, ENSG00000116957, ENSG00000120709, ENSG00000124224,
ENSG00000124593, ENSG00000125695, ENSG00000126861, ENSG00000130703, ENSG00000131152, ENSG00000133961, ENSG00000139323, ENSG00000140650, ENSG00000141858, ENSG00000141979, ENSG00000142539, ENSG00000144455, ENSG00000144785, ENSG00000145075, ENSG00000145979, ENSG00000146147, ENSG00000151327, ENSG00000154874, ENSG00000156273, ENSG00000157306, ENSG00000158169, ENSG00000159216, ENSG00000159239, ENSG00000159712, ENSG00000163156,
ENSG00000163602, ENSG00000164053, ENSG00000166848, ENSG00000167774, ENSG00000167807, ENSG00000168852, ENSG00000169084, ENSG00000169093, ENSG00000170919, ENSG00000171570, ENSG00000171714, ENSG00000172974, ENSG00000173366, ENSG00000174715, ENSG00000174840, ENSG00000175170, ENSG00000176124, ENSG00000176654, ENSG00000176700, ENSG00000176912, ENSG00000176933, ENSG00000177173, ENSG00000178636, ENSG00000178882, ENSG00000180385,
ENSG00000180610, ENSG00000181097, ENSG00000181222, ENSG00000181741, ENSG00000182057, ENSG00000182621, ENSG00000183308, ENSG00000184220, ENSG00000184414, ENSG00000185168, ENSG00000186184, ENSG00000186301, ENSG00000186369, ENSG00000186743, ENSG00000186854, ENSG00000188002, ENSG00000188223, ENSG00000188365, ENSG00000188460, ENSG00000196096, ENSG00000196295, ENSG00000196605, ENSG00000196741, ENSG00000197182, ENSG00000197536,
ENSG00000197670, ENSG00000197912, ENSG00000197943, ENSG00000198106, ENSG00000198211, ENSG00000200084, ENSG00000200091, ENSG00000200814, ENSG00000202093, ENSG00000203321, ENSG00000203441, ENSG00000203497, ENSG00000203546, ENSG00000203709, ENSG00000203761, ENSG00000203804, ENSG00000204060, ENSG00000204194, ENSG00000204709, ENSG00000204791, ENSG00000204894, ENSG00000205018, ENSG00000205414, ENSG00000205534, ENSG00000206145,
ENSG00000206417, ENSG00000206549, ENSG00000206828, ENSG00000211643, ENSG00000211683, ENSG00000212127, ENSG00000212978, ENSG00000213018, ENSG00000213073, ENSG00000213137, ENSG00000213160, ENSG00000213279, ENSG00000213297, ENSG00000213434, ENSG00000213453, ENSG00000213513, ENSG00000213560, ENSG00000213592, ENSG00000213888, ENSG00000213999, ENSG00000214265, ENSG00000214347, ENSG00000214369, ENSG00000214425, ENSG00000214439,
ENSG00000214546, ENSG00000214761, ENSG00000215006, ENSG00000215067, ENSG00000215154, ENSG00000215156, ENSG00000215158, ENSG00000215388, ENSG00000215440, ENSG00000215447, ENSG00000215464, ENSG00000215493, ENSG00000215720, ENSG00000215790, ENSG00000215838, ENSG00000215878, ENSG00000216316, ENSG00000216331, ENSG00000216775, ENSG00000217195, ENSG00000217488, ENSG00000217643, ENSG00000217801, ENSG00000217862, ENSG00000218018,
ENSG00000218027, ENSG00000218226, ENSG00000218300, ENSG00000218596, ENSG00000218617, ENSG00000218676, ENSG00000218749, ENSG00000218996, ENSG00000220267, ENSG00000220804, ENSG00000221990, ENSG00000222460, ENSG00000223012, ENSG00000223398, ENSG00000223473, ENSG00000223475, ENSG00000223478, ENSG00000223505, ENSG00000223508, ENSG00000223635, ENSG00000223653, ENSG00000223725, ENSG00000223734, ENSG00000223745, ENSG00000223768,
ENSG00000223791, ENSG00000223799, ENSG00000223804, ENSG00000223849, ENSG00000223878, ENSG00000223984, ENSG00000224032, ENSG00000224040, ENSG00000224043, ENSG00000224063, ENSG00000224078, ENSG00000224086, ENSG00000224093, ENSG00000224097, ENSG00000224121, ENSG00000224157, ENSG00000224251, ENSG00000224311, ENSG00000224331, ENSG00000224448, ENSG00000224467, ENSG00000224497, ENSG00000224505, ENSG00000224555, ENSG00000224579,
ENSG00000224616, ENSG00000224629, ENSG00000224677, ENSG00000224680, ENSG00000224728, ENSG00000224751, ENSG00000224786, ENSG00000224807, ENSG00000224888, ENSG00000224988, ENSG00000225138, ENSG00000225169, ENSG00000225173, ENSG00000225205, ENSG00000225234, ENSG00000225264, ENSG00000225422, ENSG00000225446, ENSG00000225447, ENSG00000225506, ENSG00000225511, ENSG00000225513, ENSG00000225650, ENSG00000225741, ENSG00000225774,
ENSG00000225806, ENSG00000225808, ENSG00000225850, ENSG00000225880, ENSG00000225969, ENSG00000225976, ENSG00000226200, ENSG00000226205, ENSG00000226239, ENSG00000226284, ENSG00000226314, ENSG00000226352, ENSG00000226355, ENSG00000226419, ENSG00000226425, ENSG00000226435, ENSG00000226445, ENSG00000226465, ENSG00000226523, ENSG00000226553, ENSG00000226644, ENSG00000226659, ENSG00000226677, ENSG00000226767, ENSG00000226803,
ENSG00000226864, ENSG00000226886, ENSG00000226933, ENSG00000226942, ENSG00000226944, ENSG00000226954, ENSG00000227036, ENSG00000227141, ENSG00000227198, ENSG00000227370, ENSG00000227376, ENSG00000227398, ENSG00000227508, ENSG00000227540, ENSG00000227543, ENSG00000227589, ENSG00000227671, ENSG00000227742, ENSG00000227775, ENSG00000227799, ENSG00000227934, ENSG00000227946, ENSG00000227953, ENSG00000228007, ENSG00000228015,
ENSG00000228043, ENSG00000228144, ENSG00000228175, ENSG00000228201, ENSG00000228218, ENSG00000228242, ENSG00000228265, ENSG00000228274, ENSG00000228283, ENSG00000228285, ENSG00000228293, ENSG00000228323, ENSG00000228327, ENSG00000228350, ENSG00000228393, ENSG00000228415, ENSG00000228446, ENSG00000228525, ENSG00000228616, ENSG00000228624, ENSG00000228643, ENSG00000228663, ENSG00000228703, ENSG00000228782, ENSG00000228791,
ENSG00000228801, ENSG00000228816, ENSG00000228835, ENSG00000228998, ENSG00000229020, ENSG00000229036, ENSG00000229048, ENSG00000229068, ENSG00000229107, ENSG00000229118, ENSG00000229122, ENSG00000229152, ENSG00000229207, ENSG00000229237, ENSG00000229299, ENSG00000229358, ENSG00000229367, ENSG00000229388, ENSG00000229413, ENSG00000229498, ENSG00000229539, ENSG00000229582, ENSG00000229666, ENSG00000229742, ENSG00000229758,
ENSG00000229766, ENSG00000229776, ENSG00000229782, ENSG00000229820, ENSG00000229853, ENSG00000229862, ENSG00000229917, ENSG00000229931, ENSG00000229947, ENSG00000229970, ENSG00000230021, ENSG00000230084, ENSG00000230104, ENSG00000230140, ENSG00000230154, ENSG00000230157, ENSG00000230185, ENSG00000230216, ENSG00000230289, ENSG00000230300, ENSG00000230337, ENSG00000230409, ENSG00000230530, ENSG00000230551, ENSG00000230555,
ENSG00000230641, ENSG00000230647, ENSG00000230658, ENSG00000230695, ENSG00000230715, ENSG00000230769, ENSG00000230832, ENSG00000230866, ENSG00000230910, ENSG00000230914, ENSG00000230929, ENSG00000230952, ENSG00000230955, ENSG00000230993, ENSG00000231113, ENSG00000231154, ENSG00000231160, ENSG00000231170, ENSG00000231294, ENSG00000231304, ENSG00000231310, ENSG00000231441, ENSG00000231466, ENSG00000231513, ENSG00000231584,
ENSG00000231622, ENSG00000231655, ENSG00000231744, ENSG00000231764, ENSG00000231770, ENSG00000231793, ENSG00000231840, ENSG00000231856, ENSG00000231920, ENSG00000232065, ENSG00000232098, ENSG00000232104, ENSG00000232142, ENSG00000232220, ENSG00000232265, ENSG00000232273, ENSG00000232342, ENSG00000232412, ENSG00000232454, ENSG00000232491, ENSG00000232493, ENSG00000232504, ENSG00000232725, ENSG00000232768, ENSG00000232788,
ENSG00000232875, ENSG00000232882, ENSG00000232901, ENSG00000232912, ENSG00000232970, ENSG00000233008, ENSG00000233010, ENSG00000233058, ENSG00000233098, ENSG00000233108, ENSG00000233203, ENSG00000233246, ENSG00000233255, ENSG00000233396, ENSG00000233483, ENSG00000233509, ENSG00000233529, ENSG00000233547, ENSG00000233578, ENSG00000233613, ENSG00000233656, ENSG00000233695, ENSG00000233766, ENSG00000233797, ENSG00000233806,
ENSG00000233825, ENSG00000233871, ENSG00000233885, ENSG00000233918, ENSG00000233929, ENSG00000233937, ENSG00000233971, ENSG00000233974, ENSG00000233979, ENSG00000233998, ENSG00000234071, ENSG00000234193, ENSG00000234233, ENSG00000234268, ENSG00000234279, ENSG00000234340, ENSG00000234350, ENSG00000234353, ENSG00000234356, ENSG00000234478, ENSG00000234494, ENSG00000234509, ENSG00000234515, ENSG00000234534, ENSG00000234535,
ENSG00000234604, ENSG00000234607, ENSG00000234617, ENSG00000234629, ENSG00000234688, ENSG00000234699, ENSG00000234709, ENSG00000234770, ENSG00000234771, ENSG00000234816, ENSG00000234832, ENSG00000234927, ENSG00000234961, ENSG00000234983, ENSG00000235021, ENSG00000235042, ENSG00000235044, ENSG00000235058, ENSG00000235079, ENSG00000235084, ENSG00000235214, ENSG00000235262, ENSG00000235298, ENSG00000235316, ENSG00000235319,
ENSG00000235333, ENSG00000235449, ENSG00000235501, ENSG00000235522, ENSG00000235579, ENSG00000235609, ENSG00000235663, ENSG00000235677, ENSG00000235701, ENSG00000235786, ENSG00000235790, ENSG00000235908, ENSG00000236017, ENSG00000236021, ENSG00000236153, ENSG00000236255, ENSG00000236269, ENSG00000236327, ENSG00000236352, ENSG00000236414, ENSG00000236478, ENSG00000236519, ENSG00000236540, ENSG00000236542, ENSG00000236567,
ENSG00000236617, ENSG00000236643, ENSG00000236658, ENSG00000236677, ENSG00000236703, ENSG00000236779, ENSG00000236869, ENSG00000236900, ENSG00000237017, ENSG00000237021, ENSG00000237054, ENSG00000237126, ENSG00000237130, ENSG00000237249, ENSG00000237265, ENSG00000237294, ENSG00000237298, ENSG00000237301, ENSG00000237319, ENSG00000237347, ENSG00000237351, ENSG00000237436, ENSG00000237438, ENSG00000237499, ENSG00000237517,
ENSG00000237580, ENSG00000237637, ENSG00000237643, ENSG00000237669, ENSG00000237705, ENSG00000237719, ENSG00000237753, ENSG00000237854, ENSG00000237879, ENSG00000237938, ENSG00000237945, ENSG00000237980, ENSG00000238018, ENSG00000238045, ENSG00000238058, ENSG00000238085, ENSG00000238123, ENSG00000238141, ENSG00000238151, ENSG00000238287, ENSG00000238290, ENSG00000239218, ENSG00000239254, ENSG00000239443, ENSG00000239445,
ENSG00000239523, ENSG00000239569, ENSG00000239607, ENSG00000239919, ENSG00000239985, ENSG00000240050, ENSG00000240063, ENSG00000240338, ENSG00000240373, ENSG00000240429, ENSG00000240435, ENSG00000240463, ENSG00000240579, ENSG00000240761, ENSG00000240790, ENSG00000241043, ENSG00000241073, ENSG00000241318, ENSG00000241535, ENSG00000241547, ENSG00000241723, ENSG00000242073, ENSG00000242154, ENSG00000242163, ENSG00000242242,
ENSG00000242337, ENSG00000242602, ENSG00000242687, ENSG00000242814, ENSG00000242992, ENSG00000243024, ENSG00000243193, ENSG00000243304, ENSG00000243307, ENSG00000243368, ENSG00000243453, ENSG00000243479, ENSG00000243501, ENSG00000243659, ENSG00000243679, ENSG00000243686, ENSG00000243696, ENSG00000244036, ENSG00000244062, ENSG00000244265, ENSG00000244286, ENSG00000244300, ENSG00000244490, ENSG00000244513, ENSG00000244560,
ENSG00000244573, ENSG00000244627, ENSG00000244649, ENSG00000244879, ENSG00000245059, ENSG00000245156, ENSG00000245281, ENSG00000245322, ENSG00000245385, ENSG00000245552, ENSG00000245694, ENSG00000245750, ENSG00000245768, ENSG00000245904, ENSG00000245910, ENSG00000245958, ENSG00000245970, ENSG00000246250, ENSG00000246263, ENSG00000246323, ENSG00000246334, ENSG00000246451, ENSG00000246560, ENSG00000246575, ENSG00000246851,
ENSG00000246889, ENSG00000246982, ENSG00000247324, ENSG00000247373, ENSG00000247699, ENSG00000247735, ENSG00000247853, ENSG00000248015, ENSG00000248092, ENSG00000248200, ENSG00000248235, ENSG00000248275, ENSG00000248278, ENSG00000248415, ENSG00000248461, ENSG00000248521, ENSG00000248585, ENSG00000248641, ENSG00000248668, ENSG00000248763, ENSG00000248795, ENSG00000248796, ENSG00000248881, ENSG00000248909, ENSG00000248924
